Organism: Caenorhabditis elegans
Source: Alliance of Genome Resources curated wild-type expression

Genes expressed here (2):
- egl-18 (Putative transcription factor egl-18): (Nematoda Life Stage, in situ reporter) PMID:11532911
- elt-6 (Transcription factor elt-6): (Nematoda Life Stage, in situ reporter) PMID:11532911

Structure: ABalapappa
embryonic cell
Identifier: WBbt:0005863
Parent terms: is a embryonic cell
